# MP_DECREASED_WHITE_FAT_CELL_LIPID_DROPLET_SIZE

Organism: Mus musculus
Source: MSigDB 2026.2.Mm, Mammalian Phenotype Ontology

reduction in the size of the single large lipid droplet or vacuole of white fat cells

Members (8):
Epg5, Zbtb22, Lpin1, Lclat1, Pck1, Lnpep, Reep1, Cav1

Exact source: MP:0009122
